Organism: Macaca mulatta
Source: Gene Ontology annotations
Aspect: biological process
Evidence codes: IEA electronic annotation

Genes annotated directly (1):
- PRDM1 (PR/SET domain 1): involved in, IEA

Further genes annotated to more specific terms (4):
AXL, GAS6, RASGRP1, ZBTB1

GO term: regulation of natural killer cell differentiation
Any process that modulates the frequency, rate or extent of natural killer cell differentiation.
Identifier: GO:0032823
Synonyms: regulation of NK cell differentiation
Parent terms: is a regulation of natural killer cell activation; is a regulation of lymphocyte differentiation
Regulates: regulates natural killer cell differentiation
Child terms with annotated genes: positive regulation of natural killer cell differentiation (4)
